ZSCAN23 (zinc finger and SCAN domain containing 23)
Homo sapiens, ChEA3 tissue library, hematopoietic

Content: genes co-expressed with the factor in samples of this tissue

Co-expressed genes (300):
FP325331.1, RP11-674I16.2, CTAGE4, OR9S24P, DUX4L47, CNN2P1, FAM217B, NT5DC3, RP1-39G22.4, ELOCP28, RPLP1P6, AC011742.3, ZNF585B, RP13-977J11.5, DUX4L37, TRIM13, CTD-2331H12.8, PRSS51, HIVEP2, DUX4L46, RAD54B, RPSAP69, GPAM, RP11-19N8.2, RP11-443B9.1,
AC023271.1, FUBP1, HNRNPA3P11, RP11-589F5.4, COX7CP1, ZNF334, FAM32BP, RP11-303G3.6, DUX4L50, ZNF37A, HFM1, MCPH1, COLEC10, LA16C-306E5.2, ZNF616, MKRN5P, SLC38A9, AC016691.2, NSUN3, ZNF239, ENTPD5, CRIP3, RP11-158D2.1, MRPL32, RP11-382N13.4,
RANBP3L, USP30, TMEM87B, CAPSL, HEXA, ZNF740, IGHJ3P, RP11-788M5.3, PSMA8, RP11-1305N21.3, TMPRSS11CP, MSL3, CTB-55P19.1, OSBPL3, CTAGE14P, ZNF177, TUT4, RP11-77K12.5, DUX4L27, PRPF39, TBX10, ARMC8, GSG1L, TXLNGY, MEF2A,
CUL4B, RP11-512F24.1, HSDL1, CFL2, TPT1P4, CSPG4, RP5-1173I20.1, RIC1, CTBP2P6, NPM1P39, NUMB, RPS14P4, FRG1FP, RAD17P1, ZNF528, MED13, RP4-669L17.8, HPS5, UMODL1, SCYL2, ZNF589, DOCK5, AFG2A, C5orf67, RP11-124L9.2,
SMAD9, AL139333.1, ATF1, RP11-33B1.1, CHCHD7, VGLL2, RP4-612C19.2, SECISBP2, TBC1D3G, TBC1D3, LIX1L, ANKMY1, RP4-728D4.3, TBC1D3H, CDK2, HEATR5A, BBS9, CH507-236L23.2, CH507-338C24.2, CCDC196, GDI2P2, IGHV3-41, SCB-64M4.1, VAV3, PPP1R12B,
RTF1, RP11-402G3.6, RPL21P44, CTBP2P4, BCAR3, RP11-1042B17.1, ZMYM2, PIERCE2, DCAF5, PPIEL, RP4-535B20.2, USP37, MORC3, MRPS6, GATAD1, TRMT13, RP11-9J18.1, RP11-848G14.2, TPTE2P1, KRAS, CTB-133G6.1, PLAA, OR51A5P, NUCLEOLINP1, AC024060.1,
ZNF575, COL24A1, EIF4A2P3, OFCC1, EFCAB7, CNOT6, GNAZ, CFAP52, GLB1, RP11-632K20.2, MACROD2, PFDN1, IQCB1, RP11-814E24.3, RBM45, SUGT1, SH3BP4, PA2G4P3, CH17-13I23.1, AC083863.5, RFC3, RP11-391J13.1, RP11-673D15.8, PCYOX1L, RSPH14,
EEA1, TAS2R43, CASP8AP2, VCX3A, WHAMMP2, RCBTB1, BTAF1, HNRNPA3P8, SAMD10, DIABLO, UFM1, NDST3, PIWIL4, UBTFL8, NAA25, RP11-613F22.7, CEP76, SH3BGR, RP3-449O17.1, RPS11P6, VCL, ATP6V0A2, TMEM268, CYP4V2, MIS12,
RP11-220I1.4, GOLGA3, TGFB2, XPNPEP3, PRR18, RP11-798K23.5, RPL22P11, LARP7, EP400P1, AADAT, TBC1D19, OGT, NEMP2, TRIM22, IGHV3OR16-11, ZBTB35, PPIAP21, RPL9P29, ZNF320, KIAA1586, RAET1K, AC005154.7, LUC7L3, BNIP2, TAS1R1,
ANKRD20A11P, ZBTB37, ZNF585A, CNTD1, RP11-404P21.8, OGG1, CEP135, RNF141, DLG1, RP11-379B18.1, SPAG11B, SLF1, COMMD3-BMI1, TTC4P1, MINDY2, NIFKP6, AGBL1, RP4-777O23.3, INTS2, RASA2, RPL24P7, ZDHHC13, HAUS1P2, FAM204A, LRRC27,
AC093142.2, IQCH, TBL1XR1, RP11-941H19.2, SIRT3, STAG3L3, ZG16, PAN3, ZBTB39, CORO1B, BOD1, IL9RP3, PAPOLA, RP1-154J13.2, ACAT1, RP5-854E16.2, FBXO46, MTND2P32, MED13L, ZBTB24, VRK2, BMP8A, AKR1C7P, RP1-190J20.2, ARHGAP35,
NUDT13, ACTL10, SPAG11A, LSM8, NAP1L4P3, MKLN1, DCAKD, IFT70A, RWDD4, FASTKD1, ZSCAN32, TBX19, DARS1, BRD4, MTND1P6, RPS20P24, LMBR1, NKTR, RPL3P1, CNST, RP13-235E23.1, TBCK, RPL37P1, AIP, MGAT3
